# REACTOME_INITIATION_OF_COAGULATION_CASCADE

Organism: Homo sapiens
Source: MSigDB 2026.2.Hs, Reactome pathways

Initiation of coagulation cascade

Members (23):
- AGRN (agrin)
- F10 (coagulation factor X)
- F2 (coagulation factor II, thrombin)
- F3 (coagulation factor III, tissue factor)
- F5 (coagulation factor V)
- F7 (coagulation factor VII)
- F8 (coagulation factor VIII)
- F9 (coagulation factor IX)
- GPC1 (glypican 1)
- GPC2 (glypican 2)
- GPC3 (glypican 3)
- GPC4 (glypican 4)
- GPC5 (glypican 5)
- GPC6 (glypican 6)
- HSPG2 (heparan sulfate proteoglycan 2)
- PROS1 (protein S)
- SDC1 (syndecan 1)
- SDC2 (syndecan 2)
- SDC3 (syndecan 3)
- SDC4 (syndecan 4)
- SERPINC1 (serpin family C member 1)
- TFPI (tissue factor pathway inhibitor)
- VWF (von Willebrand factor)

Exact source: R-HSA-9769735
